Organism: Homo sapiens
Source: Harmonizome dataset HMDB Metabolites of Enzymes
Set type: metabolite
Association: protein-metabolite associations by manual literature curation
Measurement: association by literature curation

Genes (34):
PNPLA4, PNLIPRP2, CPT1A, APOA5, CPT2, APOB, CETP, CD36, APOE, LPL, MOGAT3, CES1, APOA4, MTTP, PNPLA3, APOC3, DGAT1, PNLIPRP1, LIPF, SLC27A1, DGAT2, APOA1, PNLIP, LIPG, CEL,
MOGAT1, PLB1, LIPC, LIPE, LIPA, P4HB, CPT1B, MGLL, MOGAT2

Gene list: TG(14:1(9Z)/22:2(13Z,16Z)/20:5(5Z,8Z,11Z,14Z,17Z))
Link: http://www.hmdb.ca/metabolites/HMDB48203
